GO term: tRNA wobble guanine modification
Species: Xenopus tropicalis
Database: Gene Ontology annotations
Description: The process in which a guanine at position 34 of a tRNA is post-transcriptionally modified. The wobble nucleoside of the tRNA sequence  (position 34) corresponds to the first position of the anticodon.
Identifier: GO:0002099
Parent terms: is a tRNA wobble base modification
Aspect: biological process
Evidence codes: IEA electronic annotation

Genes annotated directly (2):
- qtrt1 (queuine tRNA-ribosyltransferase 1): acts upstream of or within, IEA
- qtrt2 (queuine tRNA-ribosyltransferase accessory subunit 2): acts upstream of or within, IEA
